# defecation

Organism: Homo sapiens
Source: Gene Ontology annotations
Aspect: biological process
Evidence codes: IEA electronic annotation

The expulsion of feces from the rectum.

Genes annotated directly (1):
- MDK (midkine): involved in, IEA

Identifier: GO:0030421
Parent terms: is a excretion; is a digestive system process
